GO term: positive regulation of iron export across plasma membrane
Species: Gallus gallus
Database: Gene Ontology annotations
Description: Any process that activates or increases the frequency, rate or extent of export of iron ions from inside of a cell, across the plasma membrane and into the extracellular region.
Identifier: GO:1904040
Parent terms: is a positive regulation of iron ion transmembrane transport; is a regulation of iron export across plasma membrane
Regulates: positively regulates iron ion export across plasma membrane
Aspect: biological process
Evidence codes: IEA electronic annotation

Genes annotated directly (1):
- HEPH (hephaestin): involved in, IEA
